GO term: RNA polymerase III general transcription initiation factor binding
Species: Canis lupus familiaris
Database: Gene Ontology annotations
Description: Binding to an RNA polymerase III transcription factor, a protein required to initiate or regulate transcription by RNA polymerase III.
Identifier: GO:0001025
Parent terms: is a general transcription initiation factor binding
Child terms with annotated genes: TFIIIC-class transcription factor complex binding (2)
Aspect: molecular function
Evidence codes: IEA electronic annotation

Genes annotated directly (1):
- ZBTB43 (zinc finger and BTB domain containing 43): enables, IEA

Further genes annotated to more specific terms (2):
- BDP1 (B double prime 1, subunit of RNA polymerase III transcription initiation factor IIIB)
- MTOR (mechanistic target of rapamycin kinase)
